# RFX1 (regulatory factor X1)

Organism: Homo sapiens
Source: ChEA3 tissue library, heart
Content: genes co-expressed with the factor in samples of this tissue

Co-expressed genes (300):
DAZAP1, MARK2, CLASRP, NOC4L, PQBP1, LSM14B, ANO8, ZNF777, ATP6V0C, SGSM3, SCAF1, COPS6, NELFB, PTPN23, MIER2, FUZ, CDIP1, TUFM, INPP5E, CCDC124, BICRA, THOP1, UBE2M, INO80B, STOML2,
DDX54, GPX4, PPAN, CCDC61, KMT2B, TMEM8B, RNF167, INO80E, LHPP, TAB1, ARPC5L, DDRGK1, CCDC22, YJU2, TSNARE1, TIMM13, SIN3B, PCGF2, NCAPH2, PRMT1, PRKD2, PRDX5, SNRPD2, BAP1, XAB2,
EXOSC5, TBC1D10B, NTHL1, STARD3, BAIAP2, SHARPIN, HAGHL, PDRG1, INTS11, NDOR1, STK32C, PHRF1, STRA13, PCIF1, ERAL1, ZNF653, CD81, GSTP1, MED24, GET3, TCEA2, ZNF576, TFPT, DCAF15, GALK1,
RFXANK, SNAPC4, SLC2A8, PUSL1, TRAPPC2L, PYCR2, HTRA2, TIMM50, TMEM219, FBRSL1, COASY, PSMB7, EIF1, POLL, MAP2K7, SAT2, HSPBP1, PPP6R2, CTNNBL1, RABL6, ARHGEF1, MAP3K10, REXO1, MLST8, SPOUT1,
NAA80, GPS1, OTUD5, ARMC7, UBTF, ATN1, TRIP10, MRPL17, CCDC167, PRPF6, FARSA, FBF1, RNF31, ACTR5, ZFYVE21, STK11IP, ANKRD13B, PITPNM1, GNB2, NOP10, CAPZB, CHERP, TBL3, ZNF579, LENG1,
SNX8, DUS3L, ZNF212, TRMT2A, KATNB1, INPPL1, MARK4, TMEM222, LRWD1, SNX15, CCDC120, SCO2, ZFPM1, DCPS, PAF1, DMAP1, SCRIB, AKAP8, SLC2A4RG, ALDH16A1, RANBP3, SMYD5, DUS1L, ZNF517, IMP4,
PEX10, FKBP8, DDX51, HMCES, RTF2, LRCH4, TBC1D13, RPS16, COPE, HEXD, ZNF446, KHK, ARAF, CADM4, PIAS4, GIT1, WDR25, AUP1, CIAO3, RAD23A, CXXC1, NPEPL1, C11orf68, SCNN1D, CCAR2,
MRPL53, MTHFSD, EVI5L, CTU1, GRIPAP1, TMEM39B, ARMC6, VPS37D, MBD6, IFRD2, APEH, ATG2A, HSD17B1, THOC6, SLC35D2, RAB3IL1, RHBDD3, RP11-343C2.11, ZNF76, GUK1, GRB2, KAT5, GIGYF1, QARS, STX4,
BCAR1, TMED1, DHX34, ATP2A3, TLE5, PSMC4, URM1, TJAP1, HEXIM2, HYI, TUBGCP2, ZNF213, CASTOR1, RAB11FIP3, HDAC10, ATG4B, PPIL2, MRPS15, UBE2F, NMB, ATP5MF-PTCD1, MLLT1, EIPR1, CNTROB, TBC1D22B,
SGF29, COMMD7, ADCK2, SART1, PRR12, ZBTB17, TMEM94, LAMTOR2, HDDC2, LRRC23, KLHDC4, UROD, CTBP1, MAPKAPK2, PACS2, DALRD3, SZRD1, MAGOH, DYRK4, POLRMT, ZNF707, BLVRA, ESS2, GET4, LDB1,
DPH7, ZNF362, ENKD1, UCK1, AHDC1, SGTA, XRCC3, MBD1, CIC, LRRC45, ZFPL1, ACBD4, CDC34, AP2A2, PPP1R26, MED25, ELAC2, GCHFR, RBM42, PPP2R1A, PSEN2, POLDIP3, C1orf50, VASP, ELL,
IFT27, CHCHD6, UBE2O, INTS1, EBF4, KIF17, ATXN10, PARD6A, CXXC5, CNOT3, SCAMP3, USP20, ARVCF, SLC49A3, POMGNT1, ZNF775, ATAD3A, ACD, MON1A, TTC31, PMM1, SETD1A, SUMO3, ZNF787, GLRX3
